# negative regulation of gene expression, epigenetic

Organism: Xenopus laevis
Source: Gene Ontology annotations
Aspect: biological process
Evidence codes: IEA electronic annotation; ISS sequence or structural similarity

An epigenetic process that silences gene expression at specific genomic regions through chromatin remodeling either by modifying higher order chromatin fiber structure, nucleosomal histones, or the cytosine DNA methylation.

Genes annotated directly: acts upstream of or within, IEA (4):
trim37.L, trim37.S, tasor.S, tasor.L

Genes annotated directly: acts upstream of or within, ISS (6):
- bmi1.L (BMI1 proto-oncogene, polycomb ring finger L homeolog)
- bmi1.S (BMI1 proto-oncogene, polycomb ring finger S homeolog)
- chek1.S (checkpoint kinase 1 S homeolog)
- ezh2.L (enhancer of zeste 2 polycomb repressive complex 2 subunit L homeolog)
- ezh2.S (enhancer of zeste 2 polycomb repressive complex 2 subunit S homeolog)
- smyd5.L (SMYD family member 5 L homeolog)

Further genes annotated to more specific terms (17):
- atrx.L (ATRX chromatin remodeler L homeolog)
- baz2a.L (bromodomain adjacent to zinc finger domain 2A L homeolog)
- bend3.L (BEN domain containing 3 L homeolog)
- bend3.S (BEN domain containing 3 S homeolog)
- ddx4.L (DEAD-box helicase 4 L homeolog)
- h2axl.S (H2AX variant histone like S homeolog)
- h2bc11.S (H2B clustered histone 11 S homeolog)
- h3c14.L (H3 clustered histone 14 L homeolog)
- h4c1.L (H4 clustered histone 1 L homeolog)
- hat1.L (histone acetyltransferase 1 L homeolog)
- hat1.S (histone acetyltransferase 1 S homeolog)
- setdb1.L (SET domain bifurcated 1 L homeolog)
- setdb1.S (SET domain bifurcated 1 S homeolog)
- spty2d1.S (SPT2 chromatin protein domain containing 1 S homeolog)
- suv39h1.L (suppressor of variegation 3-9 homolog 1 L homeolog)
- tdrd5.L (tudor domain containing 5 L homeolog)
- uhrf1.S (ubiquitin-like with PHD and ring finger domains 1 S homeolog)

Identifier: GO:0045814
Synonyms: down regulation of gene expression, epigenetic; down-regulation of gene expression, epigenetic; downregulation of gene expression, epigenetic
Parent terms: is a negative regulation of gene expression; is a epigenetic regulation of gene expression
Child terms with annotated genes: heterochromatin formation (17); negative regulation of gene expression via chromosomal CpG island methylation (1)
